NFIL3 (Homo sapiens): relations recorded in MSigDB transcription factor motif sets

NFIL3 controls expression of A1CF; ABHD8; ACSL4; ADNP; ADRB2; AGO3; AHNAK; AK3; AKTIP; ALB; ALDH1A1; ALDH3A1; AMY2A; ANGPTL1; ANGPTL7; ANKRD40; ANO1; AP1S2; ARG2; ARHGAP44; ARID1B; ARNT; ARRDC3; ASF1A; ASIC2.
NFIL3 controls expression of ASIC5; ATF3; ATOH7; ATP2A3; ATXN1; BCL11A; BCL6; BMT2; BSN; C1QTNF7; C1orf122; C22orf31; CADM1; CALCRL; CALM1; CALM2; CAPS; CD40LG; CDC42; CDK8; CDKL1; CDYL; CEPT1; CFAP161; CHIC2.
NFIL3 controls expression of CLASP1; CLCN1; CLCN5; CLSTN1; CLVS1; CNTF; COL15A1; CREB5; CRIM1; CRTAC1; CSNK1E; CTDSP2; CX3CL1; CYCS; CYLD; DAGLA; DCAKD; DDX5; DENND4A; DGKI; DMD; DMXL2; DNAJA2; DPM1; DPYSL2.
NFIL3 controls expression of ECM2; EEF2; EIF2A; ELAVL4; ELMOD1; ELOVL6; ENAM; ENPEP; ENSA; EP300; EPB41; EPHX4; EPN2; ERF; ERGIC1; ESRRG; ETV4; ETV5; EYA1; FAIM2; FAM76A; FBXO3; FBXW4; FBXW7; FGF14.
NFIL3 controls expression of FKRP; FNBP1; FOXO3; FRY; FST; FUT9; G6PC1; GABARAPL2; GABRR2; GPBP1; GPM6A; GRHL1; H1-5; H2AC25; H2BC26; H3-3A; HAND1; HECTD2; HERPUD1; HIVEP3; HOXA10; HOXA4; HOXC4; HOXC6; HRH3.
NFIL3 controls expression of HS6ST2; HSPD1; HSPE1; ID4; IFNG; IGSF9B; IKZF2; IL1RAPL1; IL34; IL6ST; IMPDH1; ING1; INPP4A; IP6K2; IRAK1; IRF2BP1; JMJD1C; JPH3; KCNIP4; KCNJ1; KCNJ13; KDM6A; KIAA1549L; KLF9; KMT2E.
NFIL3 controls expression of KRTAP19-5; KTN1; LAMP5; LARGE1; LARP7; LGALSL; LGSN; LHX6; LINC00472; LMO4; LONRF3; LRP1B; LRRTM3; MACO1; MAP2K3; MAP2K6; MAP4; MBNL2; MCTP1; MCTP2; MECP2; MED12L; MID1IP1; MIOX; MIR22HG.
NFIL3 controls expression of MKNK2; MOCS3; MPP2; MREG; MYLK; NAA60; NAPEPLD; NDST3; NECTIN1; NEGR1; NEUROD6; NIN; NIPBL; NMT1; NMT2; NOS1; NPTX1; NPTX2; NR1D1; NREP; NRGN; NRSN1; NYX; OAZ3; OGT.
NFIL3 controls expression of OLFM4; ORMDL2; OSBPL6; OTP; PALS1; PALS2; PCK2; PCSK2; PDP1; PDXP; PDZD8; PELI2; PER2 [PMID 9427249, 18317514]; PGK1; PIK3R1; PIK3R3; PIP4K2B; PLCB1; PMEPA1; PNMA1; POGZ; POLG2; PPARG; PPFIA1; PRDM8.
NFIL3 controls expression of PRELID1; PREX2; PRICKLE1; PRKAA2; PRKAG1; PRKG1; PRNP; PRRG3; PTHLH; PURA; RAB24; RAB3C; RABL6; RAI2; RAP2B; RASL10B; RBFOX2; RCC2; RGL1; RGS6; RHOBTB2; RNF145; RPS6KA3; SARNP; SAT1.
NFIL3 controls expression of SCML4; SEC14L3; SECISBP2L; SEL1L3; SERP1; SERPINE2; SH2B3; SH3GL2; SIAE; SIDT1; SKIDA1; SLC22A8; SLC24A2; SLC35C2; SPA17; SPATA2; SPRED1; SPRY4; SREBF2; SRSF6; STARD13; STK31; STK35; SULF1; SUMO1.
NFIL3 controls expression of SYT11; SYT14; SYT6; TAF15; TAGLN3; TBX6; TFAP2B; TFDP2; TFEB; TMC3; TMCC1; TMEM126B; TMEM154; TMEM185A; TNFSF13; TNS2; TOB1; TREX1; TRIM8; TSC22D1; TSC22D3; TSPAN7; TUBA1A; UBE2H; UBR5.
NFIL3 controls expression of UCHL1; UNC5C; USP2; UTRN; VEGFA; VGLL4; WDR47; WDR81; WEE1; WNK2; WNT8B; XPO7; YRDC; YTHDF3; YWHAG; ZBTB14; ZBTB21; ZBTB7A; ZBTB9; ZDHHC14; ZDHHC5; ZFYVE9; ZHX2; ZNF572; ZNF638.
NFIL3 controls expression of ZNF687; ZNF711.
NFIL3 has its expression controlled by AR; ATF1; ATF2; ATP12A; CEBPA; CEBPB; ESRRA; HIF1A; HLF; HOXA9; LEF1; MEF2A; MEIS1; MTF1; MYB; NR3C1; NR6A1; SOX5; STAT5A; STAT5B; VSX1.